# Nebenkern

Organism: Drosophila melanogaster
Source: Gene Ontology annotations
Aspect: cellular component
Evidence codes: IDA direct assay

A product of the fusion of the mitochondria during spermatogenesis. After the completion of meiosis the mitochondria of the spermatid collect along side the nucleus and fuse into two masses; these wrap around each other to produce the spherical Nebenkern. During flagellum elongation the Nebenkern unfolds and the two derivatives (major and minor mitochondrial derivatives) elongate down the axoneme.

Genes annotated directly (10):
- sea (scheggia): located in, IDA PMID:19654186
- mil (milkah): located in, IDA PMID:23454210
- vib (vibrator): located in, IDA PMID:16684816
- Mer (Merlin): located in, IDA PMID:18186933
- porin (porin): located in, IDA PMID:12207222
- Rae1 (Rae1): located in, IDA PMID:23788425
- HtrA2 (HTRA2-related serine protease): located in, IDA PMID:19118185
- Sprn (Spermitin): located in, IDA PMID:25265054
- Pink1 (PTEN-induced putative kinase 1): located in, IDA PMID:16672981
- slmo (slowmo): is active in, IDA PMID:39680501

Identifier: GO:0016006
Parent terms: is a mitochondrial derivative
